syndromic X-linked intellectual disability 14
Xenopus laevis, Alliance of Genome Resources disease annotations

A syndromic X-linked intellectual disability characterized by mild to severe intellectual disability, autistic features, slender build, poor musculature, long, thin face, high-arched palate, high nasal bridge, and pectus deformities that has material basis in mutation in the UPF3B gene on chromosome Xq24.

Identifier: DOID:0060821
Synonyms: MRXS14; syndromic X-linked intellectual developmental disorder 14; syndromic X-linked mental retardation 14
Parent terms: is a syndromic X-linked intellectual disability
Evidence codes: IEA electronic annotation

Associated genes (2):
- upf3b.L (UPF3B, regulator of nonsense mediated mRNA decay L homeolog): implicated via orthology, IEA based on UPF3B (Hsa)
- upf3b.S (UPF3B, regulator of nonsense mediated mRNA decay S homeolog): implicated via orthology, IEA based on UPF3B (Hsa)
